Organism: Caenorhabditis elegans
Source: WormEnrichr library GO Biological Process 2018
Set type: genes annotated to a Gene Ontology biological process

Genes (14):
apr-1, cdc-14, cec-4, cki-1, daf-5, elt-2, hda-1, hpl-1, hpl-2, jun-1, lin-11, mdl-1, oma-1, wrm-1

Gene list: regulation of cell differentiation (GO:0045595)
